# fibroblast cell line

Organism: Homo sapiens
Source: TISSUES (Jensen lab), knowledge channel; confidence from 1 to 5
Aspect: BrendaTissueOBO

Genes annotated directly: confidence 4, UniProtKB-RC (13):
- TNFRSF10B (TNF receptor superfamily member 10b)
- FGFR1 (fibroblast growth factor receptor 1)
- TNFRSF10D (TNF receptor superfamily member 10d)
- GCLC (glutamate-cysteine ligase catalytic subunit)
- SCFD1 (sec1 family domain containing 1)
- ARID5A (AT-rich interaction domain 5A)
- SFRP1 (secreted frizzled related protein 1)
- SERPINF1 (serpin family F member 1)
- MTHFD1 (methylenetetrahydrofolate dehydrogenase, cyclohydrolase and formyltetrahydrofolate synthetase 1)
- EXOC4 (exocyst complex component 4)
- LTBP2 (latent transforming growth factor beta binding protein 2)
- CAD (carbamoyl-phosphate synthetase 2, aspartate transcarbamylase, and dihydroorotase)
- TNFRSF10C (TNF receptor superfamily member 10c)

Identifier: BTO:0000453
Child terms with annotated genes: lung fibroblast cell line (3); skin fibroblast cell line (10); embryonic fibroblast cell line (1)
